Phenotype: abnormal sebaceous gland physiology
Species: Mus musculus
Database: Mouse Genome Informatics, Mammalian Phenotype annotations of single-gene genotypes
Description: any functional anomaly of the holocrine glands that secrete sebum into the hair follicles or in hairless areas into ducts
Identifier: MP:0002991
Synonyms: al sebaceous gland function
Parent terms: is a abnormal skin adnexa physiology; is a abnormal holocrine gland physiology
Child terms with annotated genes: abnormal sebaceous lipid secretion (10); increased sebum secretion (4); abnormal Meibomian gland physiology (5)

Genes whose perturbation gives this phenotype (5):
- Plin2 (perilipin 2): Plin2<tm1Chan>/Plin2<tm1Chan> PMID:23688400
- Zdhhc21 (zinc finger, DHHC domain containing 21): Zdhhc21<dep>/Zdhhc21<dep> PMID:19956733
- Elovl3 (ELOVL fatty acid elongase 3): Elovl3<tm1Jaco>/Elovl3<tm1Jaco> PMID:14581464
- Mpzl3 (myelin protein zero-like 3): Mpzl3<ruf>/Mpzl3<ruf> PMID:11381623; Mpzl3<tm1(KOMP)Mbp>/Mpzl3<tm1(KOMP)Mbp> PMID:24531688
- Fa2h (fatty acid 2-hydroxylase): Fa2h<tm1Meck>/Fa2h<tm1Meck> PMID:21628453

Further genes annotated to more specific terms (13):
- Acer1 (alkaline ceramidase 1)
- Awat1 (acyl-CoA wax alcohol acyltransferase 1)
- Awat2 (acyl-CoA wax alcohol acyltransferase 2)
- Bmal1 (basic helix-loop-helix ARNT like 1)
- Cers4 (ceramide synthase 4)
- Cidea (cell death-inducing DNA fragmentation factor, alpha subunit-like effector A)
- Far2 (fatty acyl CoA reductase 2)
- Gk5 (glycerol kinase 5)
- Hsd3b6 (hydroxy-delta-5-steroid dehydrogenase, 3 beta- and steroid delta-isomerase 6)
- Krt10 (keratin 10)
- Mc5r (melanocortin 5 receptor)
- Scd1 (stearoyl-Coenzyme A desaturase 1)
- Sod1 (superoxide dismutase 1, soluble)
